Organism: Homo sapiens
Source: Alliance of Genome Resources disease annotations
Evidence codes: IAGP association of genotype and phenotype

Associated genes (1):
- CDC40 (cell division cycle 40): implicated, IAGP

Disease: pontocerebellar hypoplasia type 15
A pontocerebellar hypoplasia that has material basis in homozygous or compound heterozygous mutation in the CDC40 gene on chromosome 6q21.
Identifier: DOID:0112326
Synonyms: PCH15
Parent terms: is a autosomal recessive disease; is a pontocerebellar hypoplasia
